# linoleate 13S-lipoxygenase activity

Organism: Bos taurus
Source: Gene Ontology annotations
Aspect: molecular function
Evidence codes: IBA biological aspect of ancestor; IEA electronic annotation; ISS sequence or structural similarity

Catalysis of the reaction: linoleate + O2 = (9Z,11E)-(13S)-13-hydroperoxyoctadeca-9,11-dienoate.

Genes annotated directly (2):
- ALOX12 (arachidonate 12-lipoxygenase, 12S type): enables, IEA; IBA
- ALOX15 (arachidonate 15-lipoxygenase): enables, IEA; ISS; IBA

Genes annotated directly: enables, IEA (5):
ALOX12E ALOX15B ALOXE3 ALOX12B ALOX5

Identifier: GO:0016165
Parent terms: is a oxidoreductase activity, acting on single donors with incorporation of molecular oxygen, incorporation of two atoms of oxygen
